Organism: Homo sapiens
Source: miEAA, NPInter mature

microRNAs (6):
hsa-miR-199a-5p, hsa-miR-199b-5p, hsa-miR-19b-1-5p, hsa-miR-370-3p, hsa-miR-493-5p, hsa-miR-668-3p

microRNA set: RP11-715J22.6
